# quercetin 2,3-dioxygenase activity

Organism: Macaca mulatta
Source: Gene Ontology annotations
Aspect: molecular function
Evidence codes: IBA biological aspect of ancestor; IEA electronic annotation

Catalysis of the reaction: H+ + O2 + quercetin = 2-(3,4-dihydroxybenzoyloxy)-4,6-dihydroxybenzoate + CO.

Genes annotated directly (1):
- PIR (pirin): enables, IBA; IEA

Identifier: GO:0008127
Parent terms: is a oxidoreductase activity, acting on single donors with incorporation of molecular oxygen, incorporation of two atoms of oxygen
